Organism: Drosophila melanogaster
Source: FlyBase phenotype annotations (phenotypic class, or the anatomical structure affected)

Genes whose perturbation gives this phenotype (2):
- PRL-1 (PRL-1 phosphatase): PRL-1<2> (pharate adult stage) PMID:31048465; PRL-1<2> PMID:31048465
- Wnk (Wnk kinase): Wnk<G1286> (adult stage, somatic clone) PMID:34384519; Wnk<F1183> (adult stage, somatic clone) PMID:34384519

Phenotype: mechanosensory neuron of posterior dorsocentral bristle
Mechanosensory neuron that innervates the posterior dorsocentral bristle in the adult thorax. It fasciculates with the posterior dorsal mesothoracic nerve, extends ventrally and medially, bifurcates and follows the main course of the pathway anteriorly, extending halfway along the prothoracic neuromere, and posteriorly, up to the bifurcation of the metathoracic crossbranch. The main crossbranch extends contralaterally. Occasionally, anterior and posterior crossbranches are observed. The central branches form mostly terminal but also en passant synapses. Presynaptic terminals are enriched near the midline, along the anterior branch, contralateral branches and on four stereotypic locations on the posterior projecting branch.
Identifier: FBbt:00111221
Parent terms: is a adult thoracic mechanosensory chaeta neuron
